Transcription factor: PRDM5 (PR/SET domain 5)
Species: Homo sapiens
Database: ChEA3 tissue library, ovary
Content: genes co-expressed with the factor in samples of this tissue

Co-expressed genes (300):
PGM5P2, SLC46A2, DRD5, ZNF471, UNC13C, RNASE9, IGFL4, SCYL3, RP11-1H8.6, NDNF, SHLD2P3, RP11-181D18.4, TAF1L, GADL1, TDRD6, PVALB, ANKRD34C, RPE65, ZNF402P, DCLRE1C, ABCC8, OR56A1, PRAMEF19, AC022182.2, MROH8,
STARD9, AKNAD1, AFG1L, GALNT8, RPL9P30, AADACL4, RIMS2, VPS13B, TPTE2P5, OR1L3, AGBL4, CTD-3116E22.6, AMER2, GTF2IRD2B, CYP46A1, SLC51A, GUSBP3, ADGRE4P, KIAA2012, FDPSP2, NECAB1, BPIFA4P, SV2C, SHPRH, DCC,
TRAV12-2, GCM2, TMEM239, TRIM64EP, FRG2B, AC124312.1, AC016577.1, ADAM6, KLKP1, FOLH1B, LRRC74A, FAM153B, RP11-1223D19.1, ALG11, CAPS2, TPM4P1, FRMPD4, NSFP1, SPDYE18, GU182343.1, FSHR, NEGR1, PRND, RP4-592A1.2, TRPC5,
MTND1P20, RP11-526A4.1, CNBD2, NTMT2, OR5E1P, XCL2, OR7D2, CRTAM, FCGR1BP, RP11-461G12.2, CALCRL, ABCA9, RP11-177N22.2, RP11-848G14.5, OR1S2, IL23R, OR2Q1P, RHD, SKA2P1, RP11-226E21.4, MTND4P27, CCDC192, ATP8A2, TUBB8, CTC-209L16.1,
RP11-1149M3.2, RNASE11, SEPTIN7P3, ZEB1, ANKRD30B, ZCCHC8, HMHB1, TNFRSF17, MTND1P16, ADAMTS3, GUCY1B2, ART1, OR7E46P, RP11-44F14.1, UGGT2, AIRE, ECT2L, POC1B, SOCS5P5, EFCAB7, MTCO1P14, OR11H1, SPATA1, OTUD4P1, RP11-624J6.2,
FAM153A, CEP164, PMS2P6, RP11-54F2.1, PRKY, MIR9-1HG, RP4-673D20.6, AC009022.1, DNAJA1P5, CMA1, RP11-154D6.2, ACTRT2, PRNT, ANKRD26P4, RP11-791G16.4, STX1B, HCN1, LPAL2, HNRNPA3P3, RP11-554D14.1, RSU1P3, NPHS2, XIRP2, EEF1DP2, AC103563.2,
MAGEB4, PRAMEF17, ATP8A2P2, POU5F1P5, TBC1D3E, RP1L1, NBPF20, CEP162, PDE4DIP, RP11-407P15.1, MTCO1P43, RPS3AP34, PUDPP3, RP11-118D22.3, PRDX3P1, RPL5P16, OR52N4, ZNF225, EPB42, TSEN15P2, RP11-553L6.3, CHCHD3P2, GS1-383H3.6, RANBP3L, NBPF5P,
CYP4V2, CH17-64J14.4, ARPC3P1, ZFYVE9P1, CUBNP2, PM20D1, INTS6, C8orf34, MARK2P17, CTC-534B23.1, RP11-501H19.2, PRG2, NME9, SPEF2, RP11-885L14.1, SLC16A1P1, RP11-101E5.2, KB-226F1.5, TECTB, SIGLEC27P, AP003385.2, NOVA1, RP11-76H14.2, MTND5P31, TPTE2P6,
LAMB4, SPAG17, MTND5P14, CLEC19A, POU5F1B, ZNF962P, RP11-296O14.2, CFAP70, RP11-359P18.6, NTRK3, PCNX2, MEGF10, HMGB3P26, DCAF4L1, RPL23AP62, RP11-402P6.5, PDLIM1P1, RP1-106C24.1, RBM22P5, CTD-2012B7.1, FCGR2C, RP11-857B24.3, OR2AG1, C1QBPP1, TRPM6,
IQCJ, RP11-707M1.7, HNRNPA1P61, RP11-374I15.1, ATP5PDP2, ATP8B4, CCDC39, DYTN, RP11-236F9.2, RP11-638I8.1, GOLGA8K, SMIM35, CFAP144P1, RYR2, ANGPT4, OR2A14, HMGB3P6, SPDYE15, NEK10, AC008072.1, MDN1, RPS15AP18, WNT8B, SMCO2, ZNF679,
MTND6P22, PCDHGB8P, LIPN, RP11-218E15.1, ACTG1P24, AGGF1P10, ZNF717, RP11-568G20.2, NAIP, CTB-118P15.3, MAEL, IGHV1-17, AK4P6, SIX3, RPS3AP35, GRAMD4P1, UNC80, BCL6B, UBR1, H1-9P, NDUFB4P9, RP11-1277A3.2, UBE2CP3, GPR55, ZNF280D,
COL6A6, RP11-45M22.4, AC073052.1, CFAP221, RP11-382D8.5, SVEP1, KRT17P7, TCEAL6, PSMC1P4, HECW1, PPIAL4G, CYTIP, OR11H3P, GOLGA8N, CDK9, SLC9A6, FRY, SLC12A5, ZNF415, TSPOAP1, EMCN, AIMP1P1, FILIP1L, CNGB3, EFCAB6
